# ESR-mediated signaling

Organism: Homo sapiens
Source: miEAA, miRPathDB Reactome mature

microRNAs (157):
hsa-miR-15a-5p hsa-miR-8078 hsa-miR-21-5p hsa-miR-6756-5p hsa-let-7c-5p hsa-miR-451a hsa-miR-100-5p hsa-miR-4776-5p hsa-miR-146a-3p hsa-miR-5693 hsa-miR-6839-3p hsa-miR-744-5p hsa-miR-222-3p hsa-miR-3935 hsa-miR-6757-5p hsa-miR-30a-5p hsa-miR-34a-3p hsa-miR-497-5p hsa-miR-1276 hsa-miR-133b hsa-miR-206 hsa-miR-654-3p hsa-miR-93-5p hsa-miR-148a-3p hsa-miR-8074
hsa-miR-17-5p hsa-miR-378a-3p hsa-miR-96-5p hsa-miR-29b-3p hsa-miR-9-5p hsa-miR-19a-3p hsa-miR-135a-5p hsa-miR-219a-1-3p hsa-miR-6750-5p hsa-miR-1-3p hsa-miR-193b-3p hsa-miR-708-5p hsa-miR-3654 hsa-miR-34b-5p hsa-miR-221-3p hsa-miR-652-3p hsa-let-7b-5p hsa-miR-1268a hsa-miR-4312 hsa-miR-126-3p hsa-miR-184 hsa-miR-33b-5p hsa-miR-7973 hsa-miR-6745 hsa-miR-6125
hsa-miR-29c-3p hsa-miR-3919 hsa-miR-200b-3p hsa-miR-4642 hsa-miR-107 hsa-miR-200c-3p hsa-miR-1238-5p hsa-miR-6766-5p hsa-miR-130b-3p hsa-miR-466 hsa-miR-6802-5p hsa-miR-23a-3p hsa-miR-22-3p hsa-miR-449a hsa-miR-92b-5p hsa-let-7a-5p hsa-miR-6859-3p hsa-miR-103a-3p hsa-miR-4483 hsa-let-7g-5p hsa-miR-181a-5p hsa-miR-376c-3p hsa-miR-299-5p hsa-miR-574-3p hsa-miR-302a-5p
hsa-miR-29a-3p hsa-miR-583 hsa-miR-448 hsa-miR-6816-3p hsa-miR-6841-3p hsa-miR-30a-3p hsa-miR-203a-5p hsa-miR-8057 hsa-miR-30d-3p hsa-miR-92a-3p hsa-miR-27a-3p hsa-miR-155-5p hsa-miR-30e-3p hsa-miR-1287-5p hsa-miR-302b-3p hsa-miR-1911-5p hsa-miR-584-5p hsa-miR-6885-3p hsa-miR-429 hsa-miR-365a-3p hsa-miR-4639-5p hsa-miR-758-5p hsa-let-7d-5p hsa-miR-760 hsa-miR-4507
hsa-miR-152-3p hsa-miR-133a-5p hsa-miR-195-5p hsa-miR-6748-5p hsa-miR-200a-3p hsa-miR-138-5p hsa-miR-99a-5p hsa-miR-6782-3p hsa-miR-30c-5p hsa-miR-143-3p hsa-miR-126-5p hsa-miR-16-5p hsa-miR-98-5p hsa-miR-543 hsa-miR-27b-3p hsa-miR-15b-5p hsa-miR-6822-3p hsa-miR-550a-3p hsa-miR-1293 hsa-miR-34c-5p hsa-miR-382-3p hsa-miR-363-5p hsa-miR-186-5p hsa-miR-31-5p hsa-miR-494-3p
hsa-miR-182-5p hsa-miR-4758-5p hsa-miR-3940-5p hsa-miR-491-3p hsa-miR-892b hsa-miR-8080 hsa-miR-323a-3p hsa-miR-224-5p hsa-miR-148b-3p hsa-miR-185-5p hsa-miR-4766-5p hsa-miR-3157-3p hsa-miR-424-5p hsa-miR-615-3p hsa-miR-132-3p hsa-miR-503-5p hsa-miR-17-3p hsa-miR-1915-5p hsa-miR-6726-3p hsa-miR-196b-5p hsa-miR-6822-5p hsa-miR-4641 hsa-miR-4643 hsa-miR-145-5p hsa-miR-139-5p
hsa-miR-212-3p hsa-miR-34a-5p hsa-miR-585-3p hsa-miR-5004-3p hsa-miR-656-3p hsa-miR-26a-5p hsa-miR-194-5p
